# autosomal dominant nonsyndromic hearing loss 66

Organism: Homo sapiens
Source: GenCC gene-disease validity submissions

Genes (1):
- CD164 (CD164 molecule): limited (unknown, Labcorp Genetics (formerly Invitae)) PMID:26197441

Identifier: MONDO:0014854
